# Glutathione synthetase deficiency

Organism: Homo sapiens
Source: Enrichr library Rare Diseases AutoRIF Gene Lists
Set type: genes associated with a disease
Resource: https://amp.pharm.mssm.edu/geneshot/

Genes (11):
- ALOX5 (arachidonate 5-lipoxygenase)
- DTNB (dystrobrevin beta)
- HGS (hepatocyte growth factor-regulated tyrosine kinase substrate)
- LTB (lymphotoxin beta)
- GGCT (gamma-glutamylcyclotransferase)
- VIP (vasoactive intestinal peptide)
- G6PD (glucose-6-phosphate dehydrogenase)
- CTNS (cystinosin, lysosomal cystine transporter)
- OPLAH (5-oxoprolinase, ATP-hydrolysing)
- TTL (tubulin tyrosine ligase)
- GSS (glutathione synthetase)
